Organism: Rattus norvegicus
Source: Gene Ontology annotations
Aspect: molecular function
Evidence codes: ISO sequence orthology; ISS sequence or structural similarity

Genes annotated directly (1):
- Scn5a (sodium voltage-gated channel alpha subunit 5): enables, ISS; ISO

GO term: voltage-gated sodium channel activity involved in Purkinje myocyte action potential
Enables the transmembrane transfer of a sodium ion by a voltage-gated channel through the plasma membrane of a Purkinje myocyte contributing to the depolarization phase of an action potential. A voltage-gated channel is a channel whose open state is dependent on the voltage across the membrane in which it is embedded.
Identifier: GO:0086062
Parent terms: is a voltage-gated sodium channel activity involved in cardiac muscle cell action potential
